Transcription factor: Stra8 (stimulated by retinoic acid gene 8)
Organism: Mus musculus
Source: TFLink, small- and large-scale evidence (part 2 of 2)

Targets, continued:
Mrps16 Mrps17 Mrps18a Mrps18c Mrps2 Mrps25 Mrps30 Mrps34 Mrps35 Mrps7 Mrs2 Msh2 Msh4 Msh5 Msl2 Msmo1 Msto1 Mt2 Mtbp Mtch1 Mtch2 Mtcl1 Mtcp1 Mtdh Mtg1
Mthfr Mthfs Mtln Mtmr1 Mtmr10 Mtmr14 Mtmr2 Mtmr4 Mtmr6 Mtnap1 Mtor Mtpn Mtres1 Mtrex Mtrf1l Mtrr Mtss1 Mttp Mtx1 Mup5 Mus81 Mvk Mxd4 Mxi1 Myadml2
Mybl2 Mycbp Mycbp2 Myh10 Myl1 Myl12a Myl4 Myl6b Mynn Myo10 Myo19 Myo5a Myo9a Myo9b Myom2 Mypop Myrf N4bp1 N4bp2 N4bp2l2 N4bp3 Naa15 Naa16 Naa30 Naa40
Nabp1 Nabp2 Nacc1 Nadk Nae1 Naf1 Nagk Naip2 Nalf2 Nampt Nanos1 Nanp Napepld Napg Narf Nat8f4 Nat8l Nat9 Nbas Nbea Nbeal1 Nbn Nbr1 Ncald Ncapg
Ncapg2 Ncaph Ncbp1 Ncbp2 Ncbp2as2 Ncbp3 Ncdn Nck1 Nckap1 Nckipsd Ncoa2 Ncoa5 Ncoa6 Ncoa7 Ncstn Ndel1 Ndfip1 Ndfip2 Ndor1 Ndrg1 Ndrg3 Ndufa1 Ndufa10 Ndufa12 Ndufa13
Ndufa6 Ndufa9 Ndufab1 Ndufaf1 Ndufaf3 Ndufaf5 Ndufaf8 Ndufb2 Ndufb6 Ndufb9 Ndufc2 Ndufs1 Ndufs2 Ndufs3 Ndufs7 Ndufv2 Necap2 Nedd4 Negr1 Nek11 Nek2 Nek4 Nelfa Nelfcd Nelfe
Nemp1 Nemp2 Nenf Neurl4 Neurod4 Nexn Nf1 Nf2 Nfat5 Nfatc3 Nfkb1 Nfkbie Nfkbil1 Nfkbiz Nfxl1 Nfya Nfyb Nfyc Ngly1 Nhlrc3 Nicol1 Nif3l1 Nipa2 Nipbl Nipsnap2
Nkapd1 Nkapl Nkd1 Nkiras2 Nkrf Nktr Nlgn3 Nlrp1a Nlrp4a Nlrx1 Nmbr Nmd3 Nme1 Nme6 Nme8 Nmral1 Nmt2 Noa1 Nob1 Noc2l Noc3l Noc4l Noct Nol10 Nol3
Nol4l Nol7 Nol9 Nomo1 Nop14 Nop2 Nop58 Nos1ap Noxo1 Npat Npc1 Npepps Nphp1 Nploc4 Npm1 Npm2 Npm3 Npr1 Nprl3 Nptn Nr1d2 Nr1h5 Nr2c2 Nr2f6 Nr4a2
Nr6a1 Nradd Nrbp1 Nrf1 Nrg4 Nsd2 Nsd3 Nsf Nsfl1c Nsl1 Nsmce2 Nsmce4a Nsun5 Nsun6 Nt5dc1 Nt5el Nt5m Ntaq1 Ntn3 Ntng1 Nucks1 Nucleolin Nudc Nudt1 Nudt17
Nudt19 Nudt2 Nudt3 Nudt5 Nudt6 Nudt9 Nuf2 Nufip2 Numb Nup133 Nup155 Nup205 Nup214 Nup42 Nup43 Nup50 Nup58 Nup85 Nup88 Nup93 Nus1 Nusap1 Nxf2 Nxph3 Oard1
Oat Oaz1 Oaz2 Obi1 Ocel1 Ociad1 Odaph Odf2 Odf2l Odr4 Oga Ogdh Ogdhl Ogfod2 Ogfod3 Omg Onecut1 Opa1 Or11g2 Or12d13 Or13c3 Or14c41 Or14j10 Or1e22 Or2a57
Or2b6 Or4a70 Or4a78 Or4c15 Or4d1 Or4f14b Or4f61 Or4k6 Or52d13 Or5b106 Or5m11 Or5p80 Or5t15 Or5t5 Or5w13 Or6b2b Or6c35 Or6c76 Or6f1 Or6k14 Or7e166 Or7g16 Or8b12c Or8g33 Or8k21
Or9g20 Orai3 Orc1 Orc2 Orc3 Orc4 Orc6 Ormdl1 Ormdl2 Osbpl8 Osbpl9 Oser1 Osgin2 Otud1 Otud4 Otud6b Otud7b Otulin Otulinl Oxr1 Oxsm P4ha1 P4hb Pabir1 Pabpc1
Pabpc6 Pabpn1 Pacrg Pacs1 Pacs2 Padi3 Paf1 Pafah1b1 Pafah2 Pagr1a Pagr1b Paics Paip1 Paip2b Palb2 Pals1 Pals2 Pan3 Pank2 Pank3 Papola Papolb Papss1 Paqr9 Pard3
Pard3b Pard6a Pard6b Park7 Parp12 Parp3 Parp6 Pars2 Pate14 Patj Patl2 Patz1 Pax1 Paxbp1 Paxip1 Pbk Pbld1 Pbld2 Pbx2 Pbx3 Pcbd2 Pcbp1 Pcdh11x Pcdh7 Pcdha1
Pced1a Pcgf1 Pcid2 Pcif1 Pclo Pcmt1 Pcmtd1 Pcna Pcnt Pcsk7 Pcx Pcyt1a Pdap1 Pdcd5 Pdcd6ip Pde3b Pde4dip Pde8a Pdf Pdgfa Pdgfra Pdha1 Pdhx Pdia3 Pdia4
Pdik1l Pdk1 Pdk3 Pdlim5 Pdp1 Pdpk1 Pdrg1 Pds5a Pds5b Pdss1 Pdss2 Pdxdc1 Pdxp Pdzd8 Peak1 Peli1 Pelp1 Pemt Pepd Per1 Pes1 Pet117 Pex19 Pex26 Pex5
Pex7 Pfas Pfdn1 Pfdn4 Pfdn6 Pfkfb2 Pfn2 Pfn4 Pgam1 Pgam5 Pgap1 Pgap2 Pgap4 Pgd Pgm2l1 Pgrmc1 Pgrmc2 Pgs1 Phactr4 Phax Phb2 Phc2 Phc3 Phf13 Phf14
Phf20 Phf20l1 Phf21a Phf21b Phf7 Phf8 Phip Phka1 Phka2 Phkb Phkg1 Phlda3 Phldb1 Phlpp2 Phospho2 Phrf1 Phtf1 Phtf2 Phyhip Phyhipl Pi4k2a Pi4kb Pias1 Pias3 Picalm
Pick1 Piezo1 Pif1 Pigb Pigc Pigf Pigl Pign Pigp Pigq Pigu Pigv Pigw Pih1d1 Pih1d2 Pik3c2a Pik3cb Pik3cd Pik3ip1 Pik3r3 Pikfyve Pin1 Pink1 Pinx1 Pip4k2b
Pip4p1 Pip4p2 Pisd Pitpnb Pitpnm2 Pitpnm3 Pitx3 Piwil1 Pkd2l2 Pkib Pkig Pkm Pkn2 Pkn3 Pla2g4b Pla2g5 Pla2g6 Plaa Plaat5 Plag1 Plagl2 Plcb3 Plcg1 Plch1 Plcl2
Pld6 Plec Plekha1 Plekha4 Plekha5 Plekha7 Plekha8 Plekhg2 Plekhg4 Plekhh1 Plekhm3 Plin3 Plk5 Plpp1 Plpp6 Plscr1 Plxna1 Plxnd1 Pm20d2 Pmf1 Pmm1 Pms1 Pms2 Pnma6e Pnpla7
Pnpt1 Pnrc1 Poc1b Poc5 Pofut1 Pofut2 Poglut2 Pola1 Pola2 Pold3 Poldip3 Pole Pole3 Pole4 Polg Polh Poli Poln Polr1d Polr1f Polr2a Polr2b Polr2h Polr2i Polr2l
Polr2m Polr3a Polr3b Polr3e Polr3f Polr3h Polr3k Polrmt Pom121 Pomgnt1 Pomt1 Pomt2 Pon2 Pop4 Pot1b Pou2f1 Ppa1 Ppat Ppcs Ppfia1 Ppfibp1 Pphln1 Ppia Ppil3 Ppip5k1
Ppm1a Ppm1e Ppm1g Ppp1ca Ppp1cb Ppp1cc Ppp1r12a Ppp1r12b Ppp1r12c Ppp1r13b Ppp1r15a Ppp1r15b Ppp1r2 Ppp1r3e Ppp1r3f Ppp1r8 Ppp2r3c Ppp2r3d Ppp2r5a Ppp2r5e Ppp3cb Ppp3cc Ppp4c Ppp4r3a Ppp4r3b
Ppp4r4 Ppp5c Ppp6c Ppp6r1 Pprc1 Ppwd1 Pqbp1 Pradc1 Pramel1 Prc1 Prcc Prdm15 Prdm16 Prdm2 Prdm4 Prdm5 Prdm9 Prdx1 Preb Prelid3b Prep Prepl Prim1 Primpol Prkaa1
Prkaca Prkacb Prkag2 Prkar2b Prkci Prkdc Prkn Prlh Prmt7 Prorp Proser1 Prpf18 Prpf19 Prpf3 Prpf38a Prpf40a Prpf40b Prps1l3 Prr11 Prr14l Prr19 Prr3 Prrc2a Prrc2c Prrt3
Prrx2 Prss41 Prss50 Prxl2a Psd3 Psenen Pskh1 Psma1 Psma2 Psma3 Psma4 Psma6 Psmb6 Psmc2 Psmc3 Psmc4 Psmd1 Psmd11 Psmd13 Psmd14 Psmd3 Psmd5 Psmd7 Psmd8 Psmd9
Psme3 Psme4 Psmg1 Psmg2 Psph Ptbp3 Ptcd1 Ptcd3 Pten Ptges2 Ptges3 Ptges3l Ptk2 Ptma Ptp4a1 Ptp4a2 Ptpa Ptpdc1 Ptpn11 Ptpn12 Ptpn13 Ptpn2 Ptpn23 Ptpn4 Ptpra
Ptprj Ptprm Ptprn2 Ptprs Pts Pum1 Pum2 Pum3 Pura Purb Purg Pus3 Pusl1 Pwwp2a Pwwp3a Pwwp3b Pxk Pxmp2 Pxylp1 Pym1 Qdpr Qki Qpctl Qrich1 Qrsl1
Qser1 Qsox2 Qtman Rab10 Rab11a Rab11fip2 Rab11fip3 Rab11fip4 Rab14 Rab18 Rab1a Rab1b Rab21 Rab22a Rab23 Rab2a Rab33a Rab33b Rab35 Rab36 Rab3gap1 Rab3gap2 Rab3ip Rab43 Rab5a
Rab5b Rab5if Rab6a Rab7 Rab8a Rabgap1 Rabgef1 Rabggta Rabggtb Rabl2 Rabl6 Racgap1 Rad1 Rad17 Rad23a Rad23b Rad50 Rad51 Rad51ap1 Rad51ap2 Rad51c Rad51d Rad54l2 Rad9b Radil
Rai1 Ralgapa1 Ralgapa2 Ralgapb Ralgps2 Raly Ramacl Ranbp1 Ranbp17 Ranbp9 Rap1a Rap1b Rap1gds1 Rap2a Rap2c Rapgef1 Rapgef2 Raph1 Rara Rarg Rars2 Rasa1 Rasa2 Rasal2 Rasef
Rasgrp3 Rasl11b Rassf1 Rassf5 Rassf7 Raver1 Rb1 Rb1cc1 Rbak Rbbp4 Rbbp6 Rbbp7 Rbck1 Rbfox2 Rbl1 Rbl2 Rbm12b2 Rbm14 Rbm15 Rbm17 Rbm24 Rbm33 Rbm39 Rbm46 Rbm4b
Rbm5 Rbm6 Rbm7 Rbmxl1 Rbmxl2 Rbpj Rbpms2 Rbsn Rbx1 Rc3h2 Rcan3 Rcbtb1 Rcbtb2 Rcc1 Rcc2 Rchy1 Rcn2 Rcor3 Recql Recql4 Recql5 Relch Rell1 Relt Reps1
Rere Resf1 Rest Retreg2 Retreg3 Rev1 Rev3l Rex1bd Rexo5 Rfc4 Rffl Rfk Rfwd3 Rfx1 Rfx7 Rfxap Rgl1 Rgs12 Rgs19 Rhbdd3 Rhd Rhno1 Rhoa Rhob Rhoc
Rhog Rhot1 Ribc2 Ric1 Ric3 Ric8b Rictor Rigi Rimklb Rims2 Ring1 Rint1 Riok3 Riox2 Ripk1 Ripor2 Rit1 Rlf Rmdn1 Rmi1 Rmi2 Rmnd1 Rmnd5a Rnf103 Rnf111
Rnf113a1 Rnf113a2 Rnf114 Rnf121 Rnf126 Rnf128 Rnf13 Rnf130 Rnf139 Rnf14 Rnf141 Rnf149 Rnf157 Rnf166 Rnf17 Rnf170 Rnf187 Rnf19b Rnf2 Rnf20 Rnf212 Rnf214 Rnf215 Rnf216 Rnf217
Rnf24 Rnf32 Rnf38 Rnf4 Rnf41 Rnf44 Rnf6 Rnf7 Rnft2 Rngtt Rnls Rnmt Rnpc3 Rnpepl1 Rock1 Rock2 Ropn1l Rora Rorb Rpa1 Rpain Rpgr Rpgrip1l Rpia Rpl10
Rpl10a Rpl19 Rpl27a Rpl3 Rpl30 Rpl34 Rpl35a Rpl36 Rpl36a Rpl37 Rpl39 Rpl41 Rpl5 Rpl9 Rplp1 Rpp25l Rprd1a Rprd1b Rps11 Rps15a Rps17 Rps18 Rps19 Rps2 Rps20
Rps27a Rps27l Rps29 Rps3 Rps3a1 Rps6ka5 Rps6kb1 Rps6kb2 Rpsa Rptor Rpusd2 Rpusd4 Rraga Rragb Rragc Rreb1 Rrm2 Rrm2b Rrp1b Rrp7a Rrp9 Rsad1 Rsbn1 Rsbn1l Rsl1d1
Rsph3b Rsrc2 Rsrp1 Rtcb Rtn3 Rtn4 Rtn4ip1 Rubcn Rufy2 Rundc3b Runx1t1 Rusc2 Rwdd3 Rxylt1 S100a7l2 Saal1 Sack1d Sack1g Sacm1l Sacs Sae1 Safb Safb2 Sanbr Sap25
Sap30bp Sar1a Sars2 Sart1 Sart3 Sav1 Saysd1 Sbds Sbf1 Sbf2 Sbk1 Sbno1 Scaf1 Scaf11 Scaf4 Scaf8 Scamp4 Scap Scarb2 Scarf2 Sccpdh Scfd1 Scgb3a2 Schip1 Sclt1
Scmh1 Scml2 Scn8a Scnm1 Scrib Scrn3 Scrt1 Sdad1 Sdccag8 Sde2 Sdha Sdhaf2 Sdhb Sdhc Sdhd Sdk1 Sdr39u1 Sec14l1 Sec22b Sec22c Sec23b Sec24a Sec24b Sec24c Sec24d
Sec61a1 Sec61a2 Sec62 Sec63 Secisbp2 Secisbp2l Selenof Selenok Selenot Selplg Sem1 Sema6d Sema7a Senp1 Senp3 Senp6 Senp7 Senp8 Sephs1 Sepsecs Septin7 Serac1 Serbp1 Serf1 Serf2
Serinc3 Serpinb6a Sertad2 Sesn1 Sesn2 Sesn3 Setd1a Setd2 Setd3 Setd5 Setd6 Setdb2 Setx Sez6 Sf1 Sf3a1 Sf3b1 Sfmbt1 Sfr1 Sfrp1 Sfswap Sft2d2 Sgf29 Sgk3 Sgo1
Sgpl1 Sgsm3 Sh3bgrl2 Sh3bp1 Sh3bp5l Sh3gl1 Sh3glb1 Sh3rf1 Sh3yl1 Sharpin Shb Shc1 Shisa3 Shkbp1 Shld2 Shprh Siae Siah1b Sik1 Sik2 Sik3 Sike1 Sil1 Simc1 Sinhcaf
Sipa1l3 Sir2l1 Sirt1 Sirt3 Sirt4 Sirt6 Sirt7 Siva1 Ska2 Ska3 Skap1 Skic2 Skic8 Skil Skp1 Skp2 Slain2 Slbp Slc10a7 Slc15a4 Slc16a1 Slc16a10 Slc17a6 Slc19a2 Slc22a15
Slc22a21 Slc22a23 Slc22a5 Slc25a17 Slc25a25 Slc25a27 Slc25a28 Slc25a31 Slc25a32 Slc25a36 Slc25a40 Slc25a42 Slc25a5 Slc25a51 Slc25a53 Slc27a2 Slc27a3 Slc29a1 Slc29a3 Slc2a13 Slc30a1 Slc30a4 Slc30a7 Slc31a1 Slc31a2
Slc35a1 Slc35a3 Slc35a5 Slc35b2 Slc35e2 Slc35e3 Slc35f5 Slc35g1 Slc36a1 Slc36a2 Slc38a12 Slc38a6 Slc38a9 Slc39a3 Slc3a1 Slc43a2 Slc44a1 Slc48a1 Slc4a1ap Slc4a8 Slc5a3 Slc5a6 Slc60a2a Slc61a1 Slc66a3
Slc75a1 Slc7a6 Slc7a6os Slc9a5 Slc9a6 Slc9a7 Slc9d1 Slco3a1 Slf1 Slit2 Slitrk1 Slk Slmap Sltm Slx4 Slx9 Smad2 Smad5 Smad7 Smagp Smarca4 Smarca5 Smarcad1 Smarcd1 Smarce1
Smc1a Smc1b Smc2 Smc3 Smc4 Smchd1 Smg1 Smg5 Smg6 Smg7 Smg9 Smim14 Smim29 Smim8 Smn1 Smox Smpd2 Smpd3 Smpd4 Sms Smurf1 Smurf2 Smyd3 Smyd4 Snap23
Snap29 Snap47 Snapc2 Snapc3 Snapc5 Snapin Snd1 Snrk Snrnp200 Snrnp35 Snrnp48 Snrnp70 Snrpd2 Snrpd3 Sntb2 Snu13 Snx1 Snx12 Snx17 Snx24 Snx27 Snx3 Snx32 Snx4 Snx5
Snx6 Snx8 Socs4 Socs5 Son Sorl1 Sos1 Sos2 Sowahc Sox11 Sox30 Sox4 Sp1 Sp3 Sp4 Spa17 Spag17 Spag4 Spag9 Spart Spata1 Spata22 Spata33 Spata6 Spata6l
Spats2 Spats2l Spc24 Spc25 Spdya Specc1 Spg21 Spic Spinkl Spmip7 Spns2 Spock1 Spop Spout1 Sppl3 Spred1 Spred2 Sprr2b Spry2 Spryd3 Spryd7 Spsb4 Sptan1 Sptbn1 Sqle
Sqor Sra1 Srcap Srcin1 Srebf1 Srgap1 Srgap2 Srl Srp14 Srp19 Srp72 Srpk1 Srpra Srr Srrm1 Srrm2 Srrt Srsf1 Srsf10 Srsf11 Srsf12 Srsf2 Srsf3 Srsf4 Srsf5
Srsf6 Srsf7 Srsf9 Ssb Ssbp1 Ssbp2 Ssbp3 Ssc4d Ssh2 Ssmem1 Ssna1 Ssr3 St3gal2 St3gal5 St6galnac2 St7 St7l St8sia3 St8sia6 Stab1 Stag1 Stag2 Stag3 Stam Stam2
Stard3 Stard4 Stard7 Stard9 Stat3 Stau1 Stau2 Stim2 Stk16 Stk24 Stk25 Stk3 Stk31 Stk32c Stk33 Stk38 Stk38l Stk39 Stk4 Stkld1 Stmn1 Stox1 Stpg2 Stra8 Strbp
Strip2 Strn3 Strn4 Stt3a Stt3b Stx11 Stx12 Stx16 Stx18 Stx3 Stx4a Stxbp4 Stxbp5 Stxbp5l Styx Suclg2 Suco Sufu Sugct Sugp1 Sugp2 Sult1b1 Sumf1 Sumo2 Sumo3
Sun1 Supt16 Supt3 Supt7l Supv3l1 Surf1 Surf2 Surf4 Susd4 Susd6 Suv39h1 Suv39h2 Suz12 Svopl Swsap1 Syce1 Syce2 Sycp3 Syde2 Syf2 Sympk Syn1 Syncrip Syngr4 Synj2bp
Syt14 Szrd1 Taar8c Tab1 Tab2 Tab3 Tacc3 Tada2a Tada2b Tada3 Taf1 Taf10 Taf11 Taf12 Taf15 Taf3 Taf4 Taf4b Taf5l Taf6 Taf6l Taf7l Taf7l2 Taf9 Taf9b
Tafa5 Tamm41 Tanc2 Taok1 Taok2 Taok3 Tapt1 Tarbp2 Tardbp Tars1 Tars2 Tas1r1 Tas2r109 Tasor Tasp1 Tatdn1 Tatdn2 Tatdn3 Tax1bp1 Tbc1d10a Tbc1d10b Tbc1d10c Tbc1d13 Tbc1d14 Tbc1d20
Tbc1d24 Tbc1d25 Tbc1d31 Tbc1d5 Tbc1d7 Tbc1d8 Tbc1d9 Tbc1d9b Tbca Tbcb Tbccd1 Tbcel Tbck Tbl1x Tbl1xr1 Tbrg4 Tbx2 Tc2n Tcaim Tcea1 Tcea2 Tceanc Tcerg1 Tcf12 Tcf19
Tcf3 Tcf4 Tchp Tcp1 Tcp11 Tcp11l2 Tcstv1b Tcta Tcte2 Tdg Tdp2 Tdrd12 Tdrd7 Tdrkh Tead3 Tecpr2 Tef Telo2 Tent4a Tent4b Tent5c Tent5d Tepsin Terb1 Terb2
Terf1 Tesk1 Tesk2 Tesl1 Tesmin Tex11 Tex12 Tex14 Tex15 Tex19.1 Tex2 Tex261 Tex264 Tex30 Tfam Tfb2m Tfdp1 Tfdp2 Tfrc Tgfb1 Tgfbr1 Tgfbrap1 Tgif2 Tgm1 Thap12
Thap4 Thap7 Thbs3 Them4 Thoc1 Thoc3 Thoc7 Thop1 Thrap3 Thsd7a Thtpa Thyn1 Tia1 Tial1 Tigd3 Timcc Timd2 Timeless Timm17b Timm21 Timm50 Timm8b Tiparp Tirap Tktl1
Tlcd1 Tlcd3a Tle1 Tlk1 Tlk2 Tm2d2 Tm2d3 Tm7sf3 Tm9sf1 Tm9sf2 Tm9sf3 Tm9sf4 Tm9sf5 Tmbim6 Tmcc1 Tmcc2 Tmco1 Tmed2 Tmed3 Tmed7 Tmeff1 Tmeff2 Tmem101 Tmem106b Tmem106c
Tmem11 Tmem116 Tmem123 Tmem126b Tmem127 Tmem129 Tmem131l Tmem135 Tmem141 Tmem143 Tmem147 Tmem154 Tmem168 Tmem170 Tmem170b Tmem179b Tmem183a Tmem184b Tmem185a Tmem201 Tmem203 Tmem209 Tmem217 Tmem222 Tmem230
Tmem237 Tmem243 Tmem245 Tmem248 Tmem260 Tmem263 Tmem266 Tmem267 Tmem268 Tmem39a Tmem39b Tmem41b Tmem42 Tmem60 Tmem62 Tmem63b Tmem64 Tmem65 Tmem70 Tmem79 Tmem94 Tmem9b Tmf1 Tmpo Tmprss12
Tmtc3 Tmx1 Tmx3 Tmx4 Tnfaip1 Tnfaip3 Tnfrsf9 Tnip2 Tnk2 Tnpo2 Tnpo3 Tnrc18 Tnrc6c Tob1 Tob2 Tollip Tom1l2 Tomm20 Tomm22 Top1 Top2a Top3b Top6bl Topaz1 Tor1aip1
Tor1aip2 Tpgs2 Tpk1 Tpm4 Tpp2 Tppp Tpr Tprg1l Tprn Tpst1 Tpx2 Tra2b Trabd Trabd2b Traf2 Traf3 Traf4 Traf5 Trafd1 Traj50 Trak2 Tram1 Trank1 Trap1 Trappc1
Trappc13 Trappc3 Trappc6b Trappc8 Trhde Triap1 Trim13 Trim17 Trim23 Trim26 Trim27 Trim32 Trim35 Trim36 Trim37 Trim39 Trim41 Trim42 Trim44 Trim52 Trim59 Trip12 Trip4 Triqk Trir
Trit1 Trmt10a Trmt10c Trmt1l Trmt2a Trmt5 Trmt61a Trnau1ap Tro Trp53 Trp53bp1 Trp53bp2 Trp53inp1 Trp53rkb Trpc1 Trpc3 Trpc7 Trpm7 Trpm8 Trrap Tsacc Tsc1 Tsc22d1 Tsc22d2 Tsc22d4
Tsen34 Tsfm Tsga10 Tsn Tsnax Tspan4 Tspyl2 Tspyl5 Tsr3 Tssk3 Tstd2 Ttc13 Ttc14 Ttc19 Ttc3 Ttc32 Ttc39d Ttc7 Ttc7b Ttc9b Ttc9c Ttf2 Tti1 Ttll11 Ttll12
Ttll9 Ttpal Tubd1 Tube1 Tubg1 Tubgcp3 Tubgcp4 Tufm Tulp4 Tusc1 Tusc2 Tut4 Tut7 Tvp23b Twnk Twsg1 Txlng Txndc11 Txndc12 Txndc16 Txndc17 Txndc9 Txnl1 Txnrd3 Tyw1
Tyw3 U2af1l4 U2surp Uba2 Uba3 Uba52 Uba6 Ubac1 Ubald1 Ubald2 Ubap1 Ubap2 Ubap2l Ubb Ubc Ube2b Ube2d2a Ube2d3 Ube2e1 Ube2e2 Ube2e3 Ube2f Ube2g1 Ube2h Ube2i
Ube2j1 Ube2k Ube2m Ube2n Ube2o Ube2q1 Ube2q2 Ube2s Ube2t Ube2v1 Ube3a Ube3b Ube3c Ube4a Ube4b Ubfd1 Ubiad1 Ubl3 Ublcp1 Ubn2 Ubox5 Ubp1 Ubqln1 Ubqln4 Ubr2
Ubtd2 Ubxn1 Ubxn2a Ubxn2b Ubxn6 Ubxn7 Ubxn8 Uchl3 Uckl1 Ucp2 Uevld Ufd1 Ufl1 Ufsp2 Uggt1 Ugp2 Ugt8a Uhrf1 Uhrf2 Uimc1 Unc119b Unc13a Unc13b Unc45a Unc80
Ung Unkl Upf2 Upf3a Upp1 Uqcc5 Uqcc6 Uqcrb Uqcrc1 Uqcrc2 Urb2 Urgcp Uri1 Urod Uros Usf2 Usp1 Usp10 Usp16 Usp19 Usp20 Usp24 Usp25 Usp28 Usp32
Usp33 Usp34 Usp37 Usp38 Usp40 Usp47 Usp48 Usp49 Usp53 Usp9x Uspl1 Utp14b Utp18 Utp23 Utp25 Utp3 Uvrag Uvssa Uxs1 V1rd18 Vac14 Vamp2 Vamp3 Vamp4 Vangl2
Vapa Vars1 Vav3 Vax1 Vax2 Vcf1 Vcl Vdac2 Vdac3 Vdr Vegfb Vezf1 Vezt Vgf Vhl Vipas39 Vipr2 Vkorc1l1 Vmn1r42 Vmn1r90 Vmn2r105 Vmn2r17 Vmn2r93 Vopp1 Vpreb1a
Vps13a Vps13b Vps16 Vps18 Vps26a Vps26c Vps29 Vps33a Vps37a Vps45 Vps51 Vps52 Vps53 Vps54 Vps8 Vta1 Vti1a Vti1b Wac Wapl Wasf1 Wasf2 Washc1 Washc4 Washc5
Wasl Wbp1 Wbp11 Wbp4 Wdfy3 Wdhd1 Wdr12 Wdr18 Wdr26 Wdr27 Wdr38 Wdr4 Wdr41 Wdr43 Wdr44 Wdr46 Wdr47 Wdr5 Wdr53 Wdr62 Wdr64 Wdr7 Wdr74 Wdr75 Wdr76
Wdr90 Wdr91 Wdsub1 Wdtc1 Wee1 Whrn Wipf1 Wnk1 Wrap53 Wrn Wrnip1 Wsb1 Wtap Wtip Wwc2 Wwox Wwp1 Xiap Xk Xkr6 Xndc1 Xntrpc Xpo1 Xpo4 Xpo5
Xpo6 Xpr1 Xrcc1 Xrcc2 Xrcc6 Xrn1 Xtbd1 Xxylt1 Yap1 Yars1 Yars2 Ybx1 Ybx2 Yeats2 Yes1 Yif1b Yipf1 Yipf2 Yjefn3 Ykt6 Ylpm1 Yme1l1 Ypel1 Ypel3 Ythdc1
Ythdf1 Ythdf2 Ythdf3 Ywhae Ywhah Ywhaq Ywhaz Yy1 Yy2 Zbed4 Zbed6 Zbtb1 Zbtb10 Zbtb14 Zbtb18 Zbtb20 Zbtb25 Zbtb37 Zbtb39 Zbtb41 Zbtb44 Zbtb5 Zbtb7a Zbtb8os Zc2hc1a
Zc3h10 Zc3h12c Zc3h13 Zc3h14 Zc3h15 Zc3h18 Zc3h4 Zc3h7a Zc3h8 Zc3hav1 Zcchc14 Zcchc2 Zcchc4 Zcchc7 Zcchc8 Zcrb1 Zcwpw1 Zdhhc13 Zdhhc15 Zdhhc16 Zdhhc17 Zdhhc21 Zdhhc3 Zdhhc5 Zdhhc6
Zdhhc9 Zeb1 Zer1 Zfand2a Zfand3 Zfand5 Zfat Zfhx3 Zfp1 Zfp101 Zfp106 Zfp112 Zfp113 Zfp12 Zfp142 Zfp146 Zfp160 Zfp174 Zfp184 Zfp213 Zfp217 Zfp219 Zfp235 Zfp236 Zfp24
Zfp251 Zfp26 Zfp280d Zfp281 Zfp287 Zfp292 Zfp3 Zfp318 Zfp326 Zfp341 Zfp367 Zfp36l2 Zfp382 Zfp384 Zfp385b Zfp39 Zfp397 Zfp398 Zfp40 Zfp408 Zfp438 Zfp513 Zfp518a Zfp523 Zfp558
Zfp560 Zfp568 Zfp574 Zfp583 Zfp592 Zfp598 Zfp606 Zfp607b Zfp609 Zfp617 Zfp62 Zfp622 Zfp623 Zfp628 Zfp629 Zfp637 Zfp638 Zfp639 Zfp644 Zfp653 Zfp655 Zfp664 Zfp667 Zfp672 Zfp687
Zfp689 Zfp704 Zfp711 Zfp712 Zfp715 Zfp740 Zfp746 Zfp748 Zfp777 Zfp784 Zfp786 Zfp788 Zfp82 Zfp850 Zfp853 Zfp865 Zfp872 Zfp882 Zfp91 Zfp936 Zfp942 Zfp944 Zfpl1 Zfpm1 Zfr
Zfx Zfyve16 Zfyve19 Zfyve26 Zfyve28 Zfyve9 Zglp1 Zgpat Zgrf1 Zhx3 Zkscan1 Zkscan17 Zkscan2 Zkscan8 Zmpste24 Zmym1 Zmym2 Zmym3 Zmym4 Zmym5 Zmym6 Zmynd11 Zmynd12 Zmynd19 Zng1
Znhit2 Znhit6 Znrf1 Znrf2 Znrf3 Zranb1 Zranb2 Zranb3 Zrsr2 Zscan12 Zscan2 Zscan20 Zscan26 Zscan29 Zswim5 Zswim7 Zswim9 Zw10 Zyg11b Zyx Zzz3
